RPAP3/R2TP/prefoldin-like complex
Canis lupus familiaris, Gene Ontology annotations

A protein complex first characterized in human and comprised of a R2TP module (R2TP complex), a prefoldin-like module (containing both prefoldin-like proteins and canonical prefoldins), WD40 repeat protein Monad/WDR92 and DNA-dependent RNA polymerase subunit RPB5. This complex might have chaperone activity.

Identifier: GO:1990062
Parent terms: is a protein-containing complex
Aspect: cellular component
Evidence codes: IEA electronic annotation

Genes annotated directly: part of, IEA (9):
ASDURF, DNAAF10, PDRG1, PFDN2, POLR2E, RPAP3, RUVBL1, RUVBL2, UXT
